Relations of Homo sapiens KIAA0087 in curated interaction databases, through Pathway Commons

KIAA0087 interacts with RPN1 (IntAct) [PMID 16169070]; SLC35F6 (IntAct/BioGRID) [PMID 16169070]; TP53 (IntAct/BioGRID) [PMID 16169070]; TRIM55 (IntAct/BioGRID) [PMID 31391242]; TRIM63 (IntAct/BioGRID) [PMID 31391242].